Compound: GW429374A
Species: Homo sapiens
Database: Probes & Drugs

Targets (13):
- PI4KB (phosphatidylinositol 4-kinase beta): inhibitor; biochemical pActivity 6.5
- JAK1 (Janus kinase 1): inhibitor; biochemical pActivity 5.99
- RAF1 (Raf-1 proto-oncogene, serine/threonine kinase): biochemical pActivity 7.96
- TNIK (TRAF2 and NCK interacting kinase): inhibitor; biochemical pActivity 6.11
- GAK (cyclin G associated kinase): inhibitor; biochemical pActivity 7.0
- MAP4K4 (mitogen-activated protein kinase kinase kinase kinase 4): inhibitor
- CLK2 (CDC like kinase 2): inhibitor; biochemical pActivity 6.12
- CLK4 (CDC like kinase 4): inhibitor; biochemical pActivity 7.25
- PIK3C2B (phosphatidylinositol-4-phosphate 3-kinase catalytic subunit type 2 beta): inhibitor; biochemical pActivity 6.11
- IKBKE (inhibitor of nuclear factor kappa B kinase subunit epsilon): inhibitor
- DYRK1A (dual specificity tyrosine phosphorylation regulated kinase 1A): inhibitor; biochemical pActivity 5.76
- CLK1 (CDC like kinase 1): inhibitor; biochemical pActivity 7.12
- PIK3C3 (phosphatidylinositol 3-kinase catalytic subunit type 3): biochemical pActivity 6.82
